Set: paralemniscal isthmic area
Species: Mus musculus
Database: Enrichr library Allen Brain Atlas
Set type: genes expressed above or below the brain average in a brain structure
Resource: http://www.brain-map.org/

Up-regulated or higher (301):
Abca9, Abhd15, ACSM2A, Acsm5, Actn2, Ada, Adamts2, Adgrg6, Adora3, Aebp1, Ahnak, Aldh1a2, Angptl3, Ankk1, Ankrd16, Antxr2, Anxa2, Apoh, Arl9, Arsi, Awat2, Baz2b, Bcas1, Best1, Bmp2,
Bnc2, Bst1, C11ORF63, C11ORF74, C11ORF86, C11ORF94, C1ORF111, C1ORF112, C1ORF185, C2cd3, C2ORF49, C3ORF52, C5ORF28, C5ORF45, C5ORF46, C6ORF118, C7ORF31, C7ORF62, Ca9, Calcb, Card11, Catsperg2, Ccdc82, Cd177, Cd209b,
Cd300a, Cd53, Cd84, Cd93, Cdk1, Cfb, Cfi, Chat, Chrna9, Chst9, Chtf18, CMTM2, Cnot6, Col1a1, Col4a6, Comtd1, Crybb1, Csf2ra, Cst5, Cxcr5, Cyp20a1, Cyth4, Dab2, Ddr2, Decr1,
Dkk1, Dock5, Drd5, Ednra, Efcab9, Efemp1, Efna2, Eng, Fam180a, FAM90A1, Fer1l5, Fitm1, Fkbp10, Foxd1, Frrs1, Fxyd3, Galk1, Gata4, Gata6, Gatad2a, Gja5, Gjb6, Gng5, Grpel2, Gsc,
Gstcd, HIST2H2BF, Hk3, Hoxc9, Hpse, Hsf5, Hus1, Icam2, Il18r1, Il1rl1, Il24, Ino80c, Invs, Ipo11, Irx2, Irx3, Irx4, Isl2, Itgae, Itgb7, Itih2, Itih4, Kcnk15, Kcnk5, Kcnmb2,
KIAA1751, KIF4A, Klf15, Klhdc7a, Klk10, Krt7, Krt79, Lcp2, Ldlrad3, Lipm, LOC730159, Loxl4, Lrig3, Lrrc19, Lrrc69, Lrtm1, Lsm2, Ly6g5c, Ly6g6d, Lyg1, Mad2l1bp, Magee2, Mbd3l1, Med1, Mex3c,
Mfng, Mgat4c, Mgp, Mmp10, Mmp27, Mms22l, Mrc2, Mro, Mustn1, Myl9, Myo15a, Myo1f, Nek2, Neurod4, Nfe2l3, Nhej1, Nid1, Ninj2, Nkain4, Notch2, Nox4, Npnt, Nr2e3, Nsun3, Nsun4,
Nt5c2, Nt5e, Nup210l, Nup42, Oas2, Or13d1, OR1L6, Or1m1, Or2ag1, Or5i1, P2ry12, Pakap, Parp12, Pax7, Pbx3, Pcdha6, Pdcd2l, Pfn4, Pgk2, Phldb1, Phtf1, Pign, Pigv, Pla2r1, Plat,
Plcb2, Plch1, Plin5, Pnck, Pnma3, Pof1b, Prdm6, Prkag3, Prmt6, Ptger2, Pth2r, Rac3, Rasip1, Renbp, Rfesd, Rhbdl2, Rhcg, Rhobtb1, Rhoh, Rilp, Ripor3, Rnase11, Zfp36, Rnf40, Rpe65,
Rps27l, Rrh, Runx2, S100a1, S100a3, S1pr2, Samd4, Scn3a, Sdr16c5, Sema3d, Serpinb12, Serpinb13, Spic, Serpinb7, Serpinh1, Sgk2, Slain2, Slc12a7, Slc13a1, Slc16a3, Slc26a11, Slc34a3, Slc38a11, Slc43a1, Slc46a3,
Slc47a1, Slc6a12, Slc6a20b, Snx4, Socs4, Spdef, Spint1, Srgap1, St6gal1, Stk33, Styk1, Sult6b1, Sycp1, Taar9, Taf3, Terf2ip, Tespa1, Tgfb1, Tifa, Top1mt, Tram1, Tram1l1, Tspan8, Tspo2, Ubd,
Ube2l6, Ugt1a1, UGT1A4, Unc45b, Upp1, Usp18, Vgll1, Vpreb3, Vsig10l, Vsig8, Vtn, Vwf, Washc3, Wfdc2, Wnt3a, Xaf1, Zbtb12, Zdhhc11, Zfp551, Zfp711, Zfyve26, Zmat1, Zmym1, ZNF226, ZNF384,
ZNF778

Down-regulated or lower (300):
Aarsd1, Abhd14a, Abhd2, Acap2, Actl6a, Adam17, Adamts6, Adgrf1, Adgrf5, Adgrg4, Adra2b, Aldh1a3, Aldh1b1, Alg6, Angel2, Ankrd52, Apex2, Apom, Ar, Arl6, Arpc1a, Arpc3, Asb15, Atf1, Atoh8,
Rad54l, Auh, Azin1, B3galt1, Bace2, Bcl3, Birc3, Bpifb1, Brip1, Bsx, Bysl, C10ORF71, C12ORF10, C15ORF27, C22ORF23, C2ORF88, C4ORF22, C9ORF131, Cables1, Catsper3, Ccdc122, Ccdc134, Ccdc81, Ccdc97, Ccnd1,
Ccndbp1, Ccnl1, Cd300lg, Cdca7, Cetn3, Cfap251, Cimap1d, Clint1, Clpx, Cmpk1, Cntln, Col2a1, Col4a4, Colec10, Copz1, Coq8b, Cpa5, Cpne8, Cryba4, Cspp1, Ctdp1, Cxcl16, Cxcl2, Cxcl3, Cyb561d2,
Cyp17a1, Cyp2u1, Daxx, Dctn4, Ddx47, Depdc7, Dgkg, Dnaja4, Dnajb7, Dnajc14, Dnajc17, Dpy19l1, Drc2, Dusp14, Dusp4, Dusp9, Eef1b2, Ehmt1, Eif2s1, Entpd5, Eomes, Eps8l1, Eps8l3, Esf1, Etfa,
Etfdh, Evc, Exoc7, Exosc4, F13a1, Fabp3, Fam117a, Fam53a, Fam76a, Fanci, Fcf1, Filip1, Flrt1, Fmnl3, Foxd2, Foxl1, Gabpa, Gadl1, Galr2, Gas2l1, Gc, Gimap4, Glt6d1, Gnai3, Golgb1,
Gpr19, Grb2, Grhl2, Gsx1, Gucy1b1, Hebp2, Hes1, Hmgxb3, Iglon5, Ilkap, Inhba, Ip6k2, Ipo5, Irf8, Jund, Kcnh3, Kdm4d, Kdm5d, Kif18a, Kif5c, Klhl29, Krt17, Krtcap2, Ldb1, Lefty2,
Lgals12, Lgr5, Limd1, Lmf1, Lmod3, Loxl3, Lrp2, Lrrc34, Lrrc8d, Lsm10, Lsm5, Ly6g6c, Lypd3, Lypd4, Marco, Mcm4, Mdfi, Med10, Mfsd12, Mid1, Mier2, Mindy1, Mlana, Mllt3, Mmp7,
Morn1, Morn3, Mospd2, Mrpl50, Mrps23, Mrps31, Mtch1, Myrip, Nanos2, Ncor1, Ndufa7, Neu1, Nfia, Ngrn, Nin, Npc1l1, Nr2c2, Pak1ip1, Pcdh9, Pdcd6, Pde8a, Per1, Pigf, Phox2a, Pja2,
Plaat5, Plaur, Plekhm1, Plekhm3, Poc1a, Ppfia1, Ppih, Ppp1r13b, Ppp1r2, Prap1, Prkab1, Prpf18, Prpf38b, Prss50, Psmd8, Psme3ip1, Ptgs2, Ptk2b, Rab11fip3, Rala, Ramp2, Rasa2, Rasgef1c, Raver1, Raver2,
Rbbp9, Rbm15, Rfx3, Ripk3, Rnf121, Rnf186, Rpap3, Rpl30, Rps6ka2, Rrp12, RSPH3, Rtl5, Sall3, Sebox, Sec16a, Selp, Sft2d2, Shmt1, Slc22a23, Slc7a5, Slfnl1, Smtnl2, Snapc2, Snx13, Snx6,
Socs3, Specc1l, Spmap2, Spock3, Srd5a3, Srsf11, St6gal2, T, Tada2b, Tbc1d10c, Tbx6, Tctn2, Tfap2d, Thada, Timm23, Tk2, Tm7sf2, Tmc4, Tmem121, Tmem209, Tmem54, Trak2, Trpm5, Tssk4, Ttll9,
Txn2, Tysnd1, Ubqln2, Ubxn6, Upf3b, Utp18, Vhl, Vma22, Wdr74, Wfdc5, Xcl1, Xirp2, Xkr5, Xpnpep1, Ybx1, Zbtb24, Zdhhc22, Zfp503, Zfp579, Zfp628, Zhx1, ZNF729, ZNF790, ZNF804B, Zw10
